Set: Tonsil-L2-LZ FDC
Species: Homo sapiens
Database: Enrichr library Azimuth 2023
Set type: marker genes of a cell type
Resource: https://azimuth.hubmapconsortium.org/

Genes (9):
GJB3, WLS, PDPN, GNG12, CITED4, CNN3, FAM151A, GJA4, TNFRSF9
